Organism: Mus musculus
Source: DIANA-TarBase v9

Targets supported by HITS-CLIP (3):
- H3f3b (H3.3 histone B)
- Sub1 (SUB1 homolog, transcriptional regulator)
- Zfr (zinc finger RNA binding protein)

Targets supported by Luciferase Reporter Assay, qPCR (2):
- Zeb1 (zinc finger E-box binding homeobox 1)
- Zeb2 (zinc finger E-box binding homeobox 2)

Targets supported by Western Blot (1):
Tgfb1

microRNA: mmu-miR-200c-5p
